Organism: Homo sapiens
Source: Enrichr
Each entry lists genes annotated to a Gene Ontology biological process.

CCL3, CCL4, CCL5, CCL7, XCL1 (Positive Regulation of Natural Killer Cell Chemotaxis (GO:2000503))
CD160, HLA-E, HLA-F, HLA-G, KIR2DL4, RAET1G (Positive Regulation of Natural Killer Cell Cytokine Production (GO:0002729))
AP1G1, CD160, HLA-F, KLRC2, LAMP1 (Positive Regulation of Natural Killer Cell Degranulation (GO:0043323))
CD226, CRTAM, IL12A, IL12B, NECTIN2, PVR (Pos Reg Natural Killer Cell Mediated Cytotoxicity Directed Against Tumor Cell Target (GO:0002860))
CD226, CRTAM, IL12A, IL12B, NECTIN2, PVR (Positive Regulation of Natural Killer Cell Mediated Immune Response to Tumor Cell (GO:0002857))
AIFM1, CASP6, PARP1, RIPK1, RIPK3, ZBP1 (Positive Regulation of Necroptotic Process (GO:0060545))
CACNB3, NIPSNAP2, STAC, STAC2, STAC3 (Positive Regulation of Voltage-Gated Calcium Channel Activity (GO:1901387))
BAIAP3, BGLAP, DTNBP1, GPER1, GPR158, MICU3, PRKN, STX1B (Positive Regulation of Neurotransmitter Transport (GO:0051590))
DRD2, DRD4, ITGB1, PRKN, RAB3B, SLC17A8 (Positive Regulation of Neurotransmitter Uptake (GO:0051582))
ADAM8, CD99, MDK, RIPOR2, XG (Positive Regulation of Neutrophil Extravasation (GO:2000391))
CEP135, HAP1, SEPTIN7, SEPTIN9, WRAP73 (Positive Regulation of Non-Motile Cilium Assembly (GO:1902857))
ATRX, CDC7, DBF4, DBF4B, INO80, WIZ (Positive Regulation of Nuclear Cell Cycle DNA Replication (GO:0010571))
ABI3, ARHGAP24, EVL, KANK1, PFN2, STAP1, TACSTD2 (Negative Regulation of Ruffle Assembly (GO:1900028))
CPSF6, DHX9, KHDRBS1, NCBP2, NRDE2 (Positive Regulation of Nucleobase-Containing Compound Transport (GO:0032241))
HSPA1A, HSPA1B, NAGK, SLC15A3, SLC15A4, SLC46A2 (Pos Reg Nucleotide-Binding Domain, Leucine Rich Repeat Containing Rec Signaling Pathway (GO:0070426))
HSPA1A, HSPA1B, NAGK, SLC15A3, SLC15A4 (Pos Reg Nucleotide-Binding Oligomerization Domain Containing 2 Signaling Pathway (GO:0070434))
CACNA2D1, KCNA5, SCN10A, SCN5A, TRPM4 (Bundle of His Cell Action Potential (GO:0086043))
CXCR4, IL34, MDK, PTN, PTPRZ1, TENM4, TNFRSF1B, ZNF365 (Positive Regulation of Oligodendrocyte Differentiation (GO:0048714))
BMP2, CCN1, HPSE, LTF, SOX8, TMEM119 (Positive Regulation of Osteoblast Proliferation (GO:0033690))
ESR1, GCH1, INS, RFK, SIRT3 (Positive Regulation of Oxidoreductase Activity (GO:0051353))
CEMIP, EGF, IRGM, MAPK1, STOX1, TRIM6, UBE2K, WNK3 (Positive Regulation of Peptidyl-Threonine Phosphorylation (GO:0010800))
ASXL2, BMP2, CITED2, GPS2, LMO3, PTGIS (Positive Regulation of Peroxisome Proliferator Activated Receptor Signaling Pathway (GO:0035360))
APOC2, CHP1, FABP3, SPATA18, XBP1 (Positive Regulation of Phospholipid Metabolic Process (GO:1903727))
AURKB, CHMP4C, E2F7, E2F8, VPS4A, ZFYVE19 (Negative Regulation of Cytokinesis (GO:0032466))
F3, F7, HIP1, HIP1R, IL1B, IL1R1 (Positive Regulation of Platelet-Derived Growth Factor Receptor Signaling Pathway (GO:0010641))
DUSP1, DUSP18, DUSP5, PDP1, PPM1B, PPM1D, PPM1E, PPM1G (Peptidyl-threonine Dephosphorylation (GO:0035970))
ANK2, ATP1B1, ATP1B2, ATP1B3, STK39 (Positive Regulation of Potassium Ion Import Across Plasma Membrane (GO:1903288))
CARMIL1, DOCK2, KCNN4, MAPKAPK2, MAPKAPK3, PYCARD, RAB34, SNX33 (Macropinocytosis (GO:0044351))
CDH2, NLGN1, NRXN1, SYN1, SYN2, SYN3, SYNDIG1 (Synaptic Vesicle Localization (GO:0097479))
AIFM1, CASP6, PARP1, RIPK1, RIPK3, ZBP1 (Positive Regulation of Programmed Necrotic Cell Death (GO:0062100))
CD74, EDN1, EDN2, IL1B, PLA2G3, PLAA, PTGS2 (Positive Regulation of Prostaglandin Biosynthetic Process (GO:0031394))
IL1B, P2RX4, PLA2G10, TNFRSF11A, TNFSF11 (Positive Regulation of Prostaglandin Secretion (GO:0032308))
BMAL1, CEP295, DIP2A, DIP2B, XBP1 (Positive Regulation of Protein Acetylation (GO:1901985))
CCDC88A, CROCC, DRC4, EFCAB7, ENTR1, GSK3B (Positive Regulation of Protein Localization to Cilium (GO:1903566))
CD81, GGA3, LDLR, LRP1, LRP2, MARCHF2, RNF128 (Positive Regulation of Protein Catabolic Process in the Vacuole (GO:1904352))
GPHN, MOCOS, MOCS1, MOCS2, MOCS3, NFS1 (Molybdopterin Cofactor Biosynthetic Process (GO:0032324))
FAM170A, NOP53, TANK, TNIP1, VCP, ZC3H12A (Positive Regulation of Protein Deubiquitination (GO:1903003))
EPB41, EPB41L2, GNAI1, GPSM2, NUMA1 (Positive Regulation of Protein Localization to Cell Cortex (GO:1904778))
NEK10, NRG1, RASSF2, TOM1L1, VEGFA (Positive Regulation of Protein Autophosphorylation (GO:0031954))
NAPRT, NMNAT1, NMNAT2, NMNAT3, PNP, SLC22A13 (Pyridine Nucleotide Salvage (GO:0019365))

Collection: GO Biological Process 2026
